# nitric oxide reductase activity

Organism: Escherichia coli K-12
Source: Gene Ontology annotations
Aspect: molecular function
Evidence codes: IDA direct assay; IEA electronic annotation

Catalysis of the reaction: H2O + 2 ferricytochrome c + nitrous oxide = 2 H+ + 2 ferrocytochrome c + 2 nitric oxide.

Genes annotated directly (2):
- nrfA (cytochrome c552 nitrite reductase): enables, IDA PMID:18245085
- norV (anaerobic nitric oxide reductase flavorubredoxin): enables, IDA PMID:12101220; IEA

Identifier: GO:0016966
Parent terms: is a oxidoreductase activity, acting on other nitrogenous compounds as donors, cytochrome as acceptor
